Organism: Mus musculus
Source: miEAA, GO Annotations indirect mature

microRNAs (19):
mmu-miR-1192, mmu-miR-1839-5p, mmu-miR-1903, mmu-miR-298-5p, mmu-miR-3082-3p, mmu-miR-31-5p, mmu-miR-3102-5p, mmu-miR-329-3p, mmu-miR-362-3p, mmu-miR-369-3p, mmu-miR-374b-5p, mmu-miR-466b-3p, mmu-miR-466c-3p, mmu-miR-466p-3p, mmu-miR-495-3p, mmu-miR-5123, mmu-miR-546, mmu-miR-709, mmu-miR-804

microRNA set: protein polyglutamylation (GO:0018095)
